Organism: Macaca mulatta
Source: Gene Ontology annotations
Aspect: biological process
Evidence codes: IEA electronic annotation

Genes annotated directly (3):
- ERCC1 (ERCC excision repair 1, endonuclease non-catalytic subunit): involved in, IEA
- ERCC4 (ERCC excision repair 4, endonuclease catalytic subunit): involved in, IEA
- XRCC1 (X-ray repair cross complementing 1): involved in, IEA

GO term: telomeric DNA-containing double minutes formation
A telomere maintenance process that results in the formation of small fragments of circular extrachromosomal DNA elements which contain telomeric DNA. It is speculated that telomeric DNA-containing double minutes are formed through a recombination event between the telomere and chromosome-internal TTAGGG-like sequences. Telomeric DNA-containing double minutes appear as two closely positioned dots in metaphase.
Identifier: GO:0061819
Synonyms: TDMs formation
Parent terms: is a telomere maintenance via recombination
